Lactiplantibacillus plantarum WCFS1: curated Gene Ontology annotations
Source: UniProt-GOA
Evidence codes: EXP inferred from experiment; IDA direct assay; IEP expression pattern; IMP mutant phenotype; IPI physical interaction; ISS sequence or structural similarity

cell surface (cellular component, GO:0009986)
- ribA (GTP cyclohydrolase-2): located in, IDA PMID:19220903
- opuA (Quaternary amine transport ATP-binding protein): located in, IDA PMID:19220903
- eno1 (Enolase 1): located in, EXP PMID:25721875; located in, IDA PMID:19220903
- dltD (Protein DltD): located in, IDA PMID:19220903
- oppD (ABC transporter domain-containing protein): located in, IDA PMID:19220903
- pdhA (Pyruvate dehydrogenase E1 component subunit alpha): located in, IDA PMID:19220903

plasma membrane (cellular component, GO:0005886)
- larD (D/L-lactic acid transporter): located in, EXP PMID:23799297
- glpF5 (Glycerol uptake facilitator protein-like 5): located in, EXP PMID:23799297
- glpF4 (Glycerol uptake facilitator protein 4): located in, EXP PMID:23799297
- glpF6 (Glycerol uptake facilitator protein-like 6): located in, EXP PMID:23799297
- larO (Nickel import ATP-binding protein LarO): located in, ISS
- glpF2 (Glycerol uptake facilitator protein 2): located in, EXP PMID:23799297
- glpF3 (Glycerol uptake facilitator protein 3): located in, EXP PMID:23799297

protein-DNA complex (cellular component, GO:0032993)
- ccpA (Catabolite control protein A): part of, IMP PMID:11934508; part of, IPI with RefSeq:NC_004567.2 PMID:11425700; part of, IPI with RefSeq:NC_004567.2 PMID:15175288

DNA-binding transcription repressor activity (molecular function, GO:0001217)
- ccpA: enables, IMP PMID:11934508; enables, IPI with RefSeq:NC_004567.2 PMID:11425700; enables, IPI with RefSeq:NC_004567.2 PMID:15175288

N-acetylneuraminate lyase activity (molecular function, GO:0008747)
- nanA (N-acetylneuraminate lyase): enables, EXP PMID:21317263

NAD binding (molecular function, GO:0051287)
- mleS (Malolactic enzyme): enables, IDA PMID:6833282

amino acid conjugated cholate hydrolase activity (molecular function, GO:7770003)
- cbh (Bile salt hydrolase/transferase): enables, ISS

aminopeptidase activity (molecular function, GO:0004177)
- pip (Proline iminopeptidase): enables, ISS

carboxy-lyase activity (molecular function, GO:0016831)
- mleS: enables, IDA PMID:6833282

chenodeoxycholoyltaurine hydrolase activity (molecular function, GO:0047742)
- cbh: enables, EXP PMID:1476424

choloylglycine hydrolase activity (molecular function, GO:0045302)
- cbh: enables, EXP PMID:1476424

fibronectin binding (molecular function, GO:0001968)
- ribA: enables, IPI with UniProtKB:P02751 PMID:19220903
- eno2 (Enolase 2): enables, IPI with UniProtKB:P02751 PMID:19220903
- opuA: enables, IPI with UniProtKB:P02751 PMID:19220903
- eno1: enables, IPI with UniProtKB:P02751 PMID:19220903
- dltD: enables, IPI with UniProtKB:P02751 PMID:19220903
- oppD: enables, IPI with UniProtKB:P02751 PMID:19220903
- pdhA: enables, IPI with UniProtKB:P02751 PMID:19220903

flavin prenyltransferase activity (molecular function, GO:0106141)
- lpdB (Flavin prenyltransferase LpdB): enables, ISS

gallate decarboxylase activity (molecular function, GO:0018798)
- lpdC (Gallate decarboxylase): enables, EXP PMID:23645198

glycerol kinase activity (molecular function, GO:0004370)
- glpK2 (Glycerol kinase 2): enables, ISS
- glpK1 (Glycerol kinase 1): enables, ISS

identical protein binding (molecular function, GO:0042802)
- lp_2923 (BD-FAE-like domain-containing protein): enables, IPI with UniProtKB:F9US10 PMID:24127688

lactate racemase activity (molecular function, GO:0050043)
- larA (Lactate racemase): enables, EXP PMID:24710389; enables, EXP PMID:26138974

lipase activity (molecular function, GO:0016298)
- lp_1760 (Peptidase S9 prolyl oligopeptidase catalytic domain-containing protein): enables, IDA PMID:25173466

malolactic enzyme activity (molecular function, GO:0043883)
- mleS: enables, EXP PMID:6833282

manganese ion binding (molecular function, GO:0030145)
- mleS: enables, IDA PMID:6833282

phosphotransferase activity, alcohol group as acceptor (molecular function, GO:0016773)
- lp_1983 (Probable ketoamine kinase lp_1983): enables, IDA PMID:17681011

protein-ribulosamine 3-kinase activity (molecular function, GO:0102193)
- lp_1983: enables, EXP PMID:17681011

protocatechuate decarboxylase activity (molecular function, GO:0050223)
- lpdC: enables, EXP PMID:23645198

transcription cis-regulatory region binding (molecular function, GO:0000976)
- ccpA: enables, IMP PMID:11934508; enables, IPI with RefSeq:NC_004567.2 PMID:11425700; enables, IPI with RefSeq:NC_004567.2 PMID:15175288

L-malate catabolic process (biological process, GO:0043464)
- mleS: involved in, IDA PMID:6833282

glycerol metabolic process (biological process, GO:0006071)
- glpK2: involved in, ISS
- glpK1: involved in, ISS

negative regulation of DNA-templated transcription (biological process, GO:0045892)
- ccpA: involved in, IEP PMID:11425700; involved in, IEP PMID:15175288; involved in, IEP PMID:11934508
